Organism: Arabidopsis thaliana
Source: Gene Ontology annotations
Aspect: biological process
Evidence codes: IBA biological aspect of ancestor; IEA electronic annotation

Genes annotated directly (4):
- AT3G26730 (RING/U-box superfamily protein): involved in, IBA
- AT3G47610 (transcription regulator/ zinc ion binding protein): involved in, IBA
- AT5G58410 (HEAT/U-box domain-containing protein): involved in, IEA; IBA
- emb1441 (zinc knuckle (CCHC-type) family protein): involved in, IBA

GO term: ribosome-associated ubiquitin-dependent protein catabolic process
The chemical reactions and pathways resulting in the breakdown of a protein or peptide encoded by an aberrant message and associated with a stalled ribosome. Degradation is initiated by the covalent attachment of a ubiquitin group, or multiple ubiquitin groups, to the ribosome-associated protein.
Identifier: GO:1990116
Synonyms: ribosome-associated ubiquitin-dependent protein breakdown; ribosome-associated ubiquitin-dependent protein catabolism; ribosome-associated ubiquitin-dependent protein degradation
Parent terms: is a proteasome-mediated ubiquitin-dependent protein catabolic process
